Organism: Homo sapiens
Source: DSigDB
Evidence: kinase inhibitor profiling, LINCS panel

Targets (29):
- ABL1 (ABL proto-oncogene 1, non-receptor tyrosine kinase): 5.0% of control activity at 10uM
- CAMKK2 (calcium/calmodulin dependent protein kinase kinase 2): 15.0% of control activity at 10uM
- DCLK1 (doublecortin like kinase 1): 0.7% of control activity at 10uM
- DCLK2 (doublecortin like kinase 2): 0.5% of control activity at 10uM
- FGFR4 (fibroblast growth factor receptor 4): 5.6% of control activity at 10uM
- FRK (fyn related Src family tyrosine kinase): 2.6% of control activity at 10uM
- GAK (cyclin G associated kinase): 9.8% of control activity at 10uM
- MAPK7 (mitogen-activated protein kinase 7): 0.0% of control activity at 10uM
- MKNK2 (MAPK interacting serine/threonine kinase 2): 0.0% of control activity at 10uM
- MYLK (myosin light chain kinase): 13.0% of control activity at 10uM
- NUAK1 (NUAK family kinase 1): 7.6% of control activity at 10uM
- NUAK2 (NUAK family kinase 2): 14.0% of control activity at 10uM
- PLK1 (polo like kinase 1): 9.8% of control activity at 10uM
- PLK4 (polo like kinase 4): 6.8% of control activity at 10uM
- PRKD1 (protein kinase D1): 3.8% of control activity at 10uM
- PRKD2 (protein kinase D2): 0.6% of control activity at 10uM
- PRKD3 (protein kinase D3): 5.4% of control activity at 10uM
- PTK6 (protein tyrosine kinase 6): 7.6% of control activity at 10uM
- ROS1 (ROS proto-oncogene 1, receptor tyrosine kinase): 7.6% of control activity at 10uM
- RPS6KA2 (ribosomal protein S6 kinase A2): 15.0% of control activity at 10uM
- RPS6KA6 (ribosomal protein S6 kinase A6): 4.9% of control activity at 10uM
- SBK1 (SH3 domain binding kinase 1): 8.9% of control activity at 10uM
- STK33 (serine/threonine kinase 33): 8.8% of control activity at 10uM
- TAOK1 (TAO kinase 1): 4.8% of control activity at 10uM
- TAOK3 (TAO kinase 3): 2.0% of control activity at 10uM
- TNK1 (tyrosine kinase non receptor 1): 0.4% of control activity at 10uM
- TNK2 (tyrosine kinase non receptor 2): 3.2% of control activity at 10uM
- ULK1 (unc-51 like autophagy activating kinase 1): 2.9% of control activity at 10uM
- ULK2 (unc-51 like autophagy activating kinase 2): 0.5% of control activity at 10uM

Compound: XMD8-85
